Relations of Homo sapiens IL19 in curated interaction databases, through Pathway Commons

IL19 interacts with IL20RA (HPRD) [PMID 11564763]; ZMPSTE24 (BioGRID) [PMID 33961781].